N-acetylneuraminate lyase activity
Mus musculus, Gene Ontology annotations

Catalysis of the reaction: N-acetylneuraminate = N-acetyl-D-mannosamine + pyruvate.

Identifier: GO:0008747
Parent terms: is a oxo-acid-lyase activity
Aspect: molecular function
Evidence codes: IBA biological aspect of ancestor; IDA direct assay; IEA electronic annotation; ISO sequence orthology

Genes annotated directly (1):
- Npl (N-acetylneuraminate pyruvate lyase): enables, IDA PMID:22692205; IEA; ISO; IBA
